Organism: Saccharomyces cerevisiae S288C
Source: Saccharomyces Genome Database phenotype annotations

Genes whose perturbation gives this phenotype (2):
- GLC7 (type 1 serine/threonine-protein phosphatase catalytic subunit GLC7): unspecified, classical genetics, nocodazole-arrested G2 phase cells, increased phosphorylation of histone H2A in nocodazole-arrested cells containing DSBs PMID:19884341
- MSC1 (double-strand break repair enhancer MSC1): null, classical genetics, increase in the hyperphosphorylation of Rad53p, especially at later time points, in cells treated wi PMID:39021806

Phenotype: protein/peptide modification: increased (phleomycin)
Parent terms: is a protein/peptide modification: increased
